Organism: Schizosaccharomyces pombe
Source: Gene Ontology annotations
Aspect: molecular function
Evidence codes: EXP inferred from experiment; IBA biological aspect of ancestor; IDA direct assay; TAS traceable author statement

Genes annotated directly (3):
- mgr3 (TPR repeat-containing protein): enables, TAS (has input yme1; part of mitochondrial protein quality control) PMID:35820914
- gbs1 (glucosidase II beta subunit Gbs1): enables, EXP PMID:23609449
- sin1 (MAP kinase-interacting protein Sin1): enables, IDA (part of TORC2 signaling) PMID:28264193

Genes annotated directly: enables, IBA (7):
ivn1, cut23, rpn1301, mug89, rpn1302, cut9, nuc2

Further genes annotated to more specific terms (29):
- pof13 (F-box protein Pof13)
- pof9 (F-box protein Pof9)
- pop2 (F-box/WD repeat protein Pop2)
- pof12 (F-box protein Pof12)
- pof5 (F-box protein Pof5)
- pof1 (F-box/WD repeat-containing protein Pof1)
- pof10 (F-box/WD repeat protein Pof10)
- fbh1
- SPOM_SPBC557.05 (arrestin, meiosis specific)
- pof11 (F-box/WD repeat protein Pof11)
- rod1 (arrestin/PY protein 1)
- any1
- btb2
- pof6 (exocyst complex subunit Exo5-like, F-box protein Pof6)
- pof2 (F-box protein Pof2)
- aly2 (arrestin Aly1-like protein)
- pof7 (F-box protein Pof7)
- any2
- pof15 (F-box protein)
- rhp7 (DNA repair protein)
- aly3
- ear1 (SPRY domain membrane protein, specificity factor required for ubiquitination Ear1)
- ckn1 (DNA repair ERCC8 family protein ckn1)
- pof3 (F-box protein Pof3)
- rcr1 (protein Rcr1)
- pop1
- mug170
- aly1 (arrestin-related trafficking adapter)
- btb1

GO term: enzyme-substrate adaptor activity
An adaptor that brings together an enzyme and its substrate. Adaptors recruit the substrate to its enzyme, thus contributing to substrate selection and specificity.
Identifier: GO:0140767
Parent terms: is a protein-macromolecule adaptor activity
Child terms with annotated genes: ubiquitin-like ligase-substrate adaptor activity (29)
